histone H3K9 trimethyltransferase activity
Mus musculus, Gene Ontology annotations

Catalysis of the reaction: L-lysyl9-[histone H3] + 3 S-adenosyl-L-methionine = 3 H+ + N6,N6,N6-trimethyl-L-lysyl9-[histone H3] + 3 S-adenosyl-L-homocysteine. This reaction is the successive addition of three methyl groups to the unmethylated lysine residue at position 9 of histone H3, producing histone H3K9me3.

Identifier: GO:0140949
Synonyms: histone H3K9 mono/di/trimethylase activity; histone H3K9 trimethylase activity; histone lysine N-trimethyltransferase activity (H3-K9 specific)
Parent terms: is a histone H3K9 methyltransferase activity
Aspect: molecular function
Evidence codes: EXP inferred from experiment; IDA direct assay; IEA electronic annotation; ISO sequence orthology; ISS sequence or structural similarity

Genes annotated directly (6):
- Ehmt1 (euchromatic histone methyltransferase 1): enables, IDA (part of brown fat cell differentiation; occurs in chromatin) PMID:24196706
- Prdm2 (PR domain containing 2, with ZNF domain): enables, IEA
- Prdm9 (PR domain containing 9): enables, EXP PMID:27362481; IEA
- Setdb1 (SET domain, bifurcated 1): enables, ISO
- Suv39h1 (suppressor of variegation 3-9 1): enables, IEA; ISO
- Suv39h2 (suppressor of variegation 3-9 2): enables, ISS; ISO
